# negative regulation of metanephric S-shaped body morphogenesis

Organism: Homo sapiens
Source: Gene Ontology annotations
Aspect: biological process
Evidence codes: IDA direct assay

Any process that stops, prevents, or reduces the frequency, rate or extent of metanephric S-shaped body morphogenesis.

Genes annotated directly (1):
- BMP4 (bone morphogenetic protein 4): involved in, IDA PMID:12141440

Identifier: GO:2000005
Parent terms: is a negative regulation of developmental process; is a regulation of metanephric S-shaped body morphogenesis
Regulates: negatively regulates metanephric S-shaped body morphogenesis
